Gene list: abnormal mean corpuscular hemoglobin
Species: Mus musculus (genes given as human orthologs)
Database: Harmonizome dataset MPO Gene-Phenotype Associations
Link: http://www.informatics.jax.org/searches/Phat.cgi?id=MP:0001589
Set type: phenotype
Association: gene-phenotype associations from phenotyping studies of knockout mice
Measurement: association by various assays depending on phenotype

Genes (86):
DKK3 KIT EIF2AK1 ELK4 NSUN2 KITLG AP2A2 SLC11A2 KLF13 AP4E1 ADGRF5 RAB5C DBN1 ATP4A ADD2 IL2 RNF10 ADD1 PRKG1 KCNE2 KDM4C STEAP3 SETMAR SLC7A1 FAM53B
ANK1 SLC40A1 PICALM MGAT4B PRKAA1 NPRL3 SLC20A1 EXOC6 ELMO1 ARID4A IREB2 AHSP GALC CHSY1 PRKAG1 ABCD1 G6PD GPI BBS5 SLC4A1 COL4A5 KLF1 ITGB3 KEL HBZ
NPTN MYO1C CDK5RAP2 HK1 CLK1 RASA3 MINDY1 FOXO3 SLC38A10 SKIDA1 DIP2B ENTPD1 MIR144 HBA1 GTPBP2 SCARF2 MYSM1 MIR451A DLG4 STK16 USP21 CLEC10A PPP1R15A HEPH GHRHR
XBP1 ERFE EHD1 RHBDF1 USP3 LGMN RETREG3 EPS15 LCN2 TFRC EPB41
